GO term: ventricular cardiac muscle cell differentiation
Species: Homo sapiens
Database: Gene Ontology annotations
Description: The process in which a relatively unspecialized cell acquires specialized features of a ventricular cardiac muscle cell. Cardiac muscle cells are striated muscle cells that are responsible for heart contraction. The ventricle is the part of the heart that pumps blood out of the organ.
Identifier: GO:0055012
Synonyms: ventricular cardiomyocyte differentiation; ventricular heart muscle cell differentiation
Parent terms: is a cardiac muscle cell differentiation
Child terms with annotated genes: ventricular cardiac muscle cell development (8)
Aspect: biological process
Evidence codes: IDA direct assay; ISS sequence or structural similarity

Genes annotated directly (2):
- MEF2C (myocyte enhancer factor 2C): involved in, ISS
- NRG1 (neuregulin 1): involved in, IDA PMID:9553078

Further genes annotated to more specific terms (8):
- BMP10 (bone morphogenetic protein 10)
- CCNB1 (cyclin B1)
- CDK1 (cyclin dependent kinase 1)
- FHL2 (four and a half LIM domains 2)
- HEY2 (hes related family bHLH transcription factor with YRPW motif 2)
- NKX2-5 (NK2 homeobox 5)
- NKX2-6 (NK2 homeobox 6)
- PROX1 (prospero homeobox 1)
